# regulation of postsynaptic membrane neurotransmitter receptor levels

Organism: Xenopus tropicalis
Source: Gene Ontology annotations
Aspect: biological process
Evidence codes: IBA biological aspect of ancestor

Any process that regulates the the local concentration of neurotransmitter receptor at the postsynaptic membrane.

Genes annotated directly: involved in, IBA (5):
- dlg4 (discs, large homolog 4)
- dlg1 (discs, large homolog 1)
- frrs1l (ferric-chelate reductase 1-like)
- dlg2 (discs large homolog 2)
- nhsl1 (NHS like 1)

Further genes annotated to more specific terms (20):
- lrrc7 (leucine rich repeat containing 7)
- grip2 (glutamate receptor interacting protein 2)
- stx3 (syntaxin 3)
- lrrc1 (leucine rich repeat containing 1)
- rab11a (RAB11A, member RAS oncogene family)
- rab27b (RAB27B, member RAS oncogene family)
- rab8a (RAB8A, member RAS oncogene family)
- neto2 (neuropilin and tolloid like 2)
- cacng3 (calcium channel, voltage-dependent, gamma subunit 3)
- cacng7 (calcium channel, voltage-dependent, gamma subunit 7)
- erbin (apurinic/apyrimidinic endodeoxyribonuclease 1)
- cacng5 (calcium channel, voltage-dependent, gamma subunit 5)
- cacng8 (calcium channel, voltage-dependent, gamma subunit 8)
- rab27a (RAB27A, member RAS oncogene family)
- cacng2 (calcium channel, voltage-dependent, gamma subunit 2)
- neto1 (neuropilin and tolloid like 1)
- scrib (scribbled planar cell polarity protein)
- cacng4 (calcium channel, voltage-dependent, gamma subunit 4)
- grip1 (glutamate receptor interacting protein 1)
- rab23 (RAB23, member RAS oncogene family)

Identifier: GO:0099072
Parent terms: is a regulation of biological quality
Child terms with annotated genes: exocytic insertion of neurotransmitter receptor to postsynaptic membrane (1); neurotransmitter receptor transport to postsynaptic membrane (12); postsynaptic neurotransmitter receptor diffusion trapping (6); neurotransmitter receptor localization to postsynaptic specialization membrane (2)
